# combined or isolated pituitary hormone deficiency 8

Organism: Xenopus laevis
Source: Alliance of Genome Resources disease annotations
Evidence codes: IEA electronic annotation

A combined pituitary hormone deficiency that has material basis in heterozygous mutation in the ROBO1 gene on chromosome 3p12.

Associated genes (2):
- robo1.L (roundabout guidance receptor 1 L homeolog): implicated via orthology, IEA based on ROBO1 (Hsa)
- robo1.S (roundabout guidance receptor 1 S homeolog): implicated via orthology, IEA based on ROBO1 (Hsa)

Identifier: DOID:0061018
Synonyms: Combined Pituitary Hormone Deficiency 8; CPHD8
Parent terms: is a autosomal dominant disease; is a combined pituitary hormone deficiency
